Kinase: TBK1 (TANK binding kinase 1)
Organism: Homo sapiens
Source: KEA3, PhosD.All library
Content: substrates predicted by PhosD

Predicted substrates (1070):
ABI1, ABL1, ACTN1, ACTN4, ADAR, AFDN, AIF1L, AIP, AIRE, AKAP13, AKT1, AKT2, ALK, ALYREF, ANKHD1, ANKRD11, ANKRD12, ANKRD28, ANKRD40, ANKZF1, AP1B1, AP2A1, AP2A2, AP2B1, APBA2,
APC, APPL1, APPL2, AR, ARAF, ARHGAP32, ARHGAP9, ARHGDIA, ARHGEF1, ARHGEF11, ARHGEF12, ARHGEF15, ARHGEF2, ARHGEF28, ARHGEF3, ARHGEF6, ARHGEF7, ARRB1, ARRB2, ASAP1, ASB10, ASB17, ASB3, ASB4, ASB6,
ASCC1, ASCC2, ASCC3, ASPH, ATAD2, ATAD3A, ATM, ATP5F1B, ATR, AURKA, AURKB, AXL, BAG1, BAIAP2, BARD1, BAZ1B, BCAR1, BCL3, BCOR, BCR, BIRC2, BIRC3, BLK, BLNK, BMI1,
BPTF, BRAF, BRCA1, BSG, BTK, BUB1B, CAB39, CACYBP, CAMK2A, CAMK2G, CAMK4, CAMKK1, CAPN1, CAPN2, CARHSP1, CBL, CBLB, CBLL1, CD19, CD28, CD2AP, CD33, CD3E, CD4, CD7,
CD79B, CDC42BPG, CDC5L, CDK1, CDK11B, CDK14, CDK16, CDK18, CDK2, CDK20, CDK7, CDK8, CDK9, CDKL2, CDKN2A, CEBPZ, CELF1, CFTR, CHD3, CHD4, CHD7, CHEK1, CHEK2, CHFR, CHN2,
CHTF18, CHUK, CILK1, CIP2A, CKAP5, CLASP1, CLASP2, CLK2, CLPB, CLTC, CLTCL1, CNOT9, CNTN2, COP1, COPE, COPS2, COPS3, COPS4, CPSF7, CREBBP, CRK, CRKL, CRNN, CRTAP, CRY1,
CRYAA, CRYAB, CSF1R, CSK, CSNK1A1, CSNK1A1L, CSNK1E, CSNK1G1, CSNK1G2, CSNK2A1, CSNK2A2, CSTF3, CTNNB1, CTNND1, CTR9, CTTN, CUL1, CUL2, CUL3, CUL4B, CUL5, DAB2IP, DAPK1, DAXX, DAZAP1,
DBNL, DCC, DCUN1D1, DEF6, DGKI, DGKZ, DHX15, DIDO1, DMAP1, DNAAF4, DNAH2, DNAJC13, DNM2, DNM3, DNMT1, DNMT3A, DNMT3B, DNMT3L, DOK1, DOK2, DOK3, DPF1, DPF2, DPF3, DTX3L,
DTX4, DVL2, DYRK1A, DYRK1B, E2F1, E2F4, E2F5, ECT2, EGFR, EHMT1, EHMT2, EIF1AX, EIF2AK2, EIF2S1, EIF3E, EIF3K, EIF4B, EIF4G1, EIF4G2, EIF4G3, EIF5A, EIF5A2, ELAVL1, ELK1, ELOB,
ENAH, EP300, EP400, EPB41L2, EPB41L3, EPB41L5, EPHA2, EPHA4, EPHA8, EPHB1, EPM2A, EPOR, EPRS1, ERBB2, ERBB3, ERF, ESR1, ESR2, ESRP2, ESRRA, ETS1, ETS2, ETV6, EWSR1, EXOC2,
EZH2, EZR, F13A1, F8A1, FCGR1A, FCGR2B, FCGR3A, FCRL3, FES, FGFR2, FGR, FHOD3, FKBP4, FKBP5, FKBP8, FKBPL, FLG, FLNA, FLNB, FLT1, FLT3, FMR1, FN1, FNBP1, FOXD4L6,
FOXO1, FOXO3, FOXO4, FOXP1, FRS2, FUBP3, FUS, FXR2, FYB1, FYCO1, FYN, G3BP1, G3BP2, GAB1, GAB2, GATA1, GATA2, GATA3, GATA4, GCN1, GHR, GLYR1, GMPS, GNA12, GNA13,
GNAI1, GNAI2, GNAI3, GPS1, GRAP2, GRB10, GRB14, GRB2, GRB7, GRK2, GRK5, GSK3A, GSK3B, GTF2H1, GTF3C3, H1-2, HACD3, HACE1, HADHB, HCFC1, HCK, HDAC1, HDAC10, HDAC2, HDAC3,
HDAC4, HDAC5, HDAC6, HDAC7, HDAC9, HDX, HERC2, HERPUD1, HLA-DRA, HLA-DRB1, HLA-DRB3, HLA-DRB4, HLA-DRB5, HLCS, HLTF, HMGB1, HNF1A, HNF4A, HNRNPA0, HNRNPA1, HNRNPA1L2, HNRNPA2B1, HNRNPA3, HNRNPAB, HNRNPC,
HNRNPCL1, HNRNPD, HNRNPDL, HNRNPF, HNRNPH1, HNRNPH2, HNRNPK, HNRNPL, HNRNPLL, HNRNPM, HNRNPR, HOXA2, HOXA9, HOXB7, HPCAL1, HSF1, HSF2, HSF4, HSPB1, HSPB8, HSPBP1, HTT, IARS1, IBTK, IFNAR1,
IGF1R, IGSF21, IGSF8, IKBKB, IKBKE, IL3RA, IL4R, IL7R, ILK, ING1, ING3, ING4, INPP5D, INPPL1, INSR, IPO8, IQSEC1, IRAK1, IRF1, IRF2, IRF3, IRF4, IRF5, IRF6, IRF7,
IRF8, IRF9, IRS1, IRS2, IRS4, ISG15, ISL1, ITK, ITSN1, ITSN2, JADE1, JAK1, JAK2, JAK3, JUP, KANK1, KARS1, KAT6A, KATNA1, KDM1A, KDM2A, KDM4A, KDM4B, KDM4C, KDM5A,
KDM6B, KDR, KHDRBS1, KHSRP, KIF1A, KIF1B, KIF1C, KIFAP3, KIT, KLC1, KLC2, KLC3, KLC4, KMT2D, KPNA2, KPNA3, KPNB1, KRIT1, KSR1, KSR2, LARP1, LARS1, LATS2, LCK, LCOR,
LCP2, LETM1, LIFR, LIG3, LIG4, LRIG1, LRRK1, LRRK2, LSR, LTK, LTN1, LYN, MALT1, MAP2K1, MAP2K2, MAP2K4, MAP2K5, MAP2K6, MAP3K1, MAP3K10, MAP3K11, MAP3K14, MAP3K2, MAP3K3, MAP3K5,
MAP3K7, MAP3K8, MAPK1, MAPK10, MAPK11, MAPK12, MAPK14, MAPK3, MAPK6, MAPK7, MAPK8, MAPK8IP1, MAPK9, MAPKAPK2, MAPKAPK3, MAPKAPK5, MARK1, MARK2, MARK3, MARK4, MARS1, MAST2, MAST3, MATR3, MCF2,
MCM2, MCM4, MCM5, MCM7, MCRS1, MDC1, MDM4, MEIS2, MEOX2, MET, METAP2, MEX3B, MEX3C, MEX3D, MIB1, MIB2, MICU1, MICU2, MIDEAS, MKI67, MKNK1, MKNK2, MLKL, MMS19, MNAT1,
MOS, MPHOSPH8, MPP1, MPRIP, MSH6, MSI2, MSL2, MST1R, MTA1, MTA2, MTA3, MTOR, MTPN, MUL1, MYB, MYBBP1A, MYL12A, MYL6, MYL6B, MYLK2, MYO1E, MYO1F, NADSYN1, NAPA, NAV1,
NBN, NBR1, NCBP1, NCK1, NCK2, NCOR1, NCOR2, NEDD8, NEK1, NEK2, NEK6, NF2, NFKB1, NFKB2, NFKBIA, NFKBIB, NFKBIE, NHLRC1, NIPBL, NKD2, NKX2-1, NLK, NMI, NONO, NOTCH1,
NOTCH3, NOX5, NOXA1, NR0B1, NR0B2, NR1D1, NR1H4, NR2C1, NR2C2, NR2E1, NR2E3, NR2F1, NR2F2, NR2F6, NR3C1, NR3C2, NR4A1, NR4A2, NR4A3, NR5A1, NSD1, NSD2, NSF, NTPCR, NTRK1,
NTRK2, NTRK3, NUCB1, NUCB2, NUCLEOLIN, NUDC, NUP50, NXF1, NXF3, OGT, ORC1, ORC4, OSBPL3, OSBPL8, OSTF1, OTUD7A, P3H1, P4HA1, PA2G4, PABPC1, PABPC4, PACSIN3, PAK1, PAK2, PAK4,
PAK6, PAPSS2, PARD6A, PARD6B, PARD6G, PARP10, PASK, PBX1, PCBP1, PCBP2, PCBP3, PCGF2, PDCD11, PDGFRA, PDGFRB, PDPK1, PDS5A, PECAM1, PGR, PHF10, PHKG2, PHLDA1, PHLPP1, PHLPP2, PIAS3,
PIAS4, PIK3CA, PIK3CB, PIK3R1, PIK3R2, PIK3R3, PIK3R4, PKN1, PKN2, PKP2, PKP3, PLCB1, PLCG1, PLEKHO2, PLK1, PLK3, PLS3, PLXNA1, PLXNB1, PML, PNKP, POLR2G, POLR2H, POT1, POU2F1,
POU2F2, POU4F2, PPARA, PPARD, PPARG, PPARGC1A, PPID, PPP1R12A, PPP1R13L, PPP2R1A, PPP2R1B, PPP2R5B, PPP2R5C, PPP4R1, PPP5C, PRAM1, PREX1, PRKAA1, PRKACA, PRKCA, PRKCB, PRKCD, PRKCE, PRKCG, PRKCH,
PRKCI, PRKCQ, PRKCZ, PRKD1, PRKD2, PRKDC, PRKN, PRMT2, PROX1, PRP4K, PRPF19, PRPF6, PSIP1, PSMC2, PSMC3, PSMC5, PSMD1, PSMD10, PSMD2, PSMD6, PSPC1, PTBP1, PTGES3, PTK2, PTK2B,
PTPN11, PTPN13, PTPN14, PTPN3, PTPN6, PTPRB, PTPRG, PTPRJ, PTPRK, PTPRO, RAD23A, RAD51, RAF1, RAI14, RALY, RALYL, RANBP1, RANBP2, RANBP3, RARA, RASA1, RASAL3, RASGRP1, RAVER1, RBBP6,
RBCK1, RBFOX2, RBM10, RBM14, RBM15, RBM23, RBM25, RBM26, RBM27, RBM28, RBM38, RBM39, RBM4, RBM48, RBM8A, RBMX, RBMY1A1, RBPMS, RBPMS2, RBX1, RCHY1, RCN2, RCN3, RCOR1, RCOR3,
RDX, REL, RELA, RELB, REPS2, RET, RFC1, RFC2, RFC3, RFC4, RFC5, RFWD3, RFX4, RFX6, RGS3, RIC8A, RICTOR, RIF1, RIGI, RIMS1, RIMS2, RIN1, RIOK2, RIOK3, RIPK1,
RIPK2, RIPK3, RLIM, RNF11, RNF115, RNF139, RNF14, RNF2, RNF25, RNF31, RNF7, ROCK2, RPA1, RPA2, RPA3, RPA4, RPAP3, RPH3A, RPL23A, RPL8, RPS11, RPS23, RPS24, RPS3, RPS6KA1,
RPS6KA2, RPS6KA3, RPS6KA4, RPS6KA5, RPS6KB1, RPTOR, RRP12, RUNX1, RUNX2, RUVBL1, RUVBL2, RXRA, RYK, S100A11, S100A2, S100A6, S100A7, S100A8, S100P, SAFB, SAFB2, SAMSN1, SCAF4, SCYL2, SDF4,
SF1, SF3A1, SF3B1, SF3B4, SF3B6, SFN, SFPQ, SGK1, SGK3, SGTA, SH2B2, SH2B3, SH2D1A, SH2D3C, SH3BP2, SH3BP4, SH3GL2, SH3GL3, SH3GLB1, SH3KBP1, SH3RF1, SHANK3, SHB, SHC1, SIK2,
SIX3, SLA, SLA2, SLAMF6, SMAD1, SMAD2, SMAD3, SMAD4, SMAD5, SMAD7, SMARCA5, SMARCAD1, SMARCC1, SMARCC2, SMG1, SNCAIP, SNIP1, SNRNP200, SNRNP70, SNX18, SOCS1, SOCS6, SORBS1, SORBS2, SORBS3,
SOS1, SOS2, SPI1, SPRED2, SPTA1, SPTAN1, SPTBN1, SQSTM1, SRBD1, SRC, SRGAP2, SRMS, SRPK1, SRPK2, SRSF1, SRSF2, SRSF3, SRSF4, SRSF5, SRSF6, SRSF7, SSB, ST7, STAC, STAP1,
STAP2, STAT1, STAT2, STAT3, STAT5A, STAT5B, STAT6, STIP1, STK11, STK16, STK3, STK38, STK4, STUB1, SUMO1, SUMO2, SUMO3, SUMO4, SUOX, SYK, SYMPK, SYNCRIP, TAF15, TAF2, TAOK2,
TAP1, TARDBP, TBC1D1, TBC1D4, TBK1, TBP, TBX3, TEC, TEK, TERF1, TERF2IP, TEX10, TFDP2, TGFBR1, TGIF1, TGM1, TGM2, THAP11, THRA, THRB, TIAL1, TIAM1, TICAM1, TLK1, TLK2,
TLX2, TNIK, TNK2, TNKS2, TNNI3K, TNS4, TOLLIP, TOMM70, TP53, TP53BP2, TP63, TP73, TRA2B, TRAF2, TRAF3, TRAF4, TRAF6, TRAIP, TRIB3, TRIM13, TRIM15, TRIM21, TRIM24, TRIM25, TRIM27,
TRIM28, TRIM32, TRIM5, TRIM55, TRIM59, TRIM63, TRIM8, TRIP12, TRMT2A, TRPV1, TRRAP, TSC2, TTC3, TTI1, TTI2, TTN, TYK2, U2AF2, U2SURP, UBA52, UBAP2L, UBASH3A, UBASH3B, UBB, UBD,
UBE2K, UBL4A, UBXN7, UHRF1, UHRF2, ULK1, ULK2, UNC119, UNC45A, USP16, USP20, USP28, USP33, USP49, VARS1, VASP, VAV1, VAV2, VAV3, VCAM1, VCP, VDR, VHL, VPS13D, WAPL,
WAS, WDFY3, WNK1, WNK4, XIAP, XPO1, YBX1, YBX3, YES1, YME1L1, YWHAB, YWHAE, YWHAG, YWHAH, YWHAQ, YWHAZ, ZAP70, ZEB2, ZHX1, ZNF638
